Disease: extraskeletal myxoid chondrosarcoma
Species: Xenopus tropicalis
Database: Alliance of Genome Resources disease annotations
Description: A chondrosarcoma that is located in exclusively soft tissue and that is characterized by the presence of chondroblast-like cells in a myxoid stroma and a multinodular growth pattern.
Identifier: DOID:4549
Synonyms: EMC; extraosseous chondrosarcoma; myxoid extraosseous chondrosarcoma; TAF15-RELATED CONDITION
Parent terms: is a chondrosarcoma
Evidence codes: IEA electronic annotation

Associated genes (1):
- nr4a3 (nuclear receptor subfamily 4 group A member 3): implicated via orthology, IEA based on NR4A3 (Hsa)
